Organism: Xenopus laevis
Source: Alliance of Genome Resources disease annotations
Evidence codes: IEA electronic annotation

Associated genes (2):
- comp.L (cartilage oligomeric matrix protein L homeolog): implicated via orthology, IEA based on COMP (Hsa)
- comp.S (cartilage oligomeric matrix protein S homeolog): implicated via orthology, IEA based on COMP (Hsa)

Disease: pseudoachondroplasia
An osteochondrodysplasia that has material basis in mutations in the COMP gene which results in short limb dwarfism.
Identifier: DOID:0080047
Synonyms: PSACH; pseudoachondroplastic dysplasia; pseudoachondroplastic spondyloepiphyseal dysplasia; pseudoachondroplastic spondyloepiphyseal dysplasia syndrome
Parent terms: is a autosomal dominant disease; is a osteochondrodysplasia; is a achondroplasia
